# leukoencephalopathy with vanishing white matter 1

Organism: Caenorhabditis elegans
Source: Alliance of Genome Resources disease annotations
Evidence codes: IEA electronic annotation

A leukoencephalopathy with vanishing white matter that has material basis in homozygous or compound heterozygous mutation in the EIF2B1 gene on chromosome 12q24.

Associated genes (1):
- eif-2Balpha (Translation initiation factor eIF2B subunit alpha): implicated via orthology, IEA based on EIF2B1 (Hsa)

Identifier: DOID:0070374
Synonyms: EIF2B1-RELATED CONDITION; VWM1
Parent terms: is a leukoencephalopathy with vanishing white matter
